Curated Gene Ontology annotations of one organism
Evidence codes: ISS sequence or structural similarity

11-cis retinal binding (molecular function, GO:0005502)
- rho (Rhodopsin): enables, ISS

G protein-coupled photoreceptor activity (molecular function, GO:0008020)
- rho: enables, ISS

membrane (cellular component, GO:0016020)
- rho: located in, ISS

photoreceptor disc membrane (cellular component, GO:0097381)
- rho: located in, ISS

plasma membrane (cellular component, GO:0005886)
- rho: located in, ISS

G protein-coupled opsin signaling pathway (biological process, GO:0016056)
- rho: involved in, ISS

absorption of visible light (biological process, GO:0016038)
- rho: involved in, ISS

transducin-mediated opsin signaling pathway (biological process, GO:0141190)
- rho: involved in, ISS

Organism: Myripristis violacea
